TLK2 (tousled like kinase 2)
Homo sapiens, KEA3, BioGRID 2021 library

Content: binding partners from BioGRID

Interacting proteins (41):
COBLL1, TLK2, FEZ1, XPO7, ESR2, DYNLL2, DMAP1, ASF1B, BCAR1, FASN, PAX6, RFPL3, CABIN1, ELAVL1, DYNLL1, IRF7, FEZ2, ASF1A, XPO1, UBE2I, SPATA1, IRF4, NTRK1, STK24, APEX1,
AURKA, IL36A, EID3, GMCL1, PAX5, TLK1, CDADC1, AMOTL1, IFFO1, NFATC2, CEP70, RPS6KA1, RPS27A, LHX6, SCML1, FRMD6
